Organism: Danio rerio
Source: Alliance of Genome Resources disease annotations
Evidence codes: IEA electronic annotation

Associated genes (30):
- mpx (myeloid-specific peroxidase): marker via orthology, IEA based on Mpo (Rno)
- tacr1b (tachykinin receptor 1b): implicated via orthology, IEA based on Tacr1 (Rno)
- adcyap1a (adenylate cyclase activating polypeptide 1a): marker via orthology, IEA based on Adcyap1 (Rno)
- ptgs2a (prostaglandin-endoperoxide synthase 2a): implicated via orthology, IEA based on Ptgs2 (Rno)
- muc5d (mucin 5d): marker via orthology, IEA based on MUC5AC (Hsa)
- kdr (kinase insert domain receptor (a type III receptor tyrosine kinase)): implicated via orthology, IEA based on Kdr (Rno)
- tlr5b (toll-like receptor 5b): implicated via orthology, IEA based on TLR5 (Hsa)
- tacr1a (tachykinin receptor 1a): implicated via orthology, IEA based on Tacr1 (Rno)
- csf3a (colony stimulating factor 3 (granulocyte) a): marker via orthology, IEA based on Csf3 (Rno)
- esr2a (estrogen receptor 2a): marker via orthology, IEA based on Esr2 (Rno)
- sod1 (superoxide dismutase 1, soluble): marker via orthology, IEA based on Sod1 (Rno)
- cat (catalase): marker via orthology, IEA based on Cat (Rno)
- tph2 (tryptophan hydroxylase 2 (tryptophan 5-monooxygenase)): marker via orthology, IEA based on Tph2 (Rno)
- sod2 (superoxide dismutase 2, mitochondrial): marker via orthology, IEA based on Sod2 (Rno)
- adcyap1r1a (ADCYAP receptor type Ia): marker via orthology, IEA based on Adcyap1r1 (Rno)
- tlr5a (toll-like receptor 5a): implicated via orthology, IEA based on TLR5 (Hsa)
- tnfa (tumor necrosis factor a (TNF superfamily, member 2)): marker via orthology, IEA based on Tnf (Rno)
- epx (eosinophil peroxidase): marker via orthology, IEA based on Mpo (Rno)
- il1b (interleukin 1, beta): marker via orthology, IEA based on Il1b (Rno)
- tnfb (tumor necrosis factor b (TNF superfamily, member 2)): marker via orthology, IEA based on Lta (Rno)
- muc2.1 (mucin 2.1): marker via orthology, IEA based on MUC2 (Hsa)
- ptgs2b (prostaglandin-endoperoxide synthase 2b): implicated via orthology, IEA based on Ptgs2 (Rno)
- ptger4a (prostaglandin E receptor 4 (subtype EP4) a): implicated via orthology, IEA based on Ptger4 (Rno)
- mif (macrophage migration inhibitory factor): marker via orthology, IEA based on Mif (Rno)
- esr2b (estrogen receptor 2b): marker via orthology, IEA based on Esr2 (Rno)
- bdnf (brain derived neurotrophic factor): implicated via orthology, IEA based on Bdnf (Rno)
- ngfb (nerve growth factor b (beta polypeptide)): implicated via orthology, IEA based on Ngf (Rno)
- ngfa (nerve growth factor a (beta polypeptide)): implicated via orthology, IEA based on Ngf (Rno)
- adcyap1b (adenylate cyclase activating polypeptide 1b): marker via orthology, IEA based on Adcyap1 (Rno)
- ngfrb (nerve growth factor receptor b): marker via orthology, IEA based on Ngfr (Rno)

Further genes annotated to more specific terms (32):
- adrb2a (adrenoceptor beta 2, surface a)
- adrb2b (adrenoceptor beta 2, surface b)
- apcs (amyloid P component, serum)
- ccnd1 (cyclin D1)
- cdk2 (cyclin dependent kinase 2)
- crp3 (C-reactive protein 3)
- crp4 (C-reactive protein 4)
- crp5 (c-reactive protein, pentraxin-related 5)
- crp6 (C-reactive protein 6)
- crp7 (C-reactive protein 7)
- csf1a (colony stimulating factor 1a (macrophage))
- csf1b (colony stimulating factor 1b (macrophage))
- cxcl11.1 (C-X-C motif chemokine ligand 11, tandem duplicate 1)
- cxcl11.5 (C-X-C motif chemokine ligand 11, tandem duplicate 5)
- cxcl11.6 (C-X-C motif chemokine ligand 11, tandem duplicate 6)
- erbb2 (erb-b2 receptor tyrosine kinase 2)
- erbb4a (erb-b2 receptor tyrosine kinase 4a)
- erbb4b (erb-b2 receptor tyrosine kinase 4b)
- gsr (glutathione-disulfide reductase)
- hif1aa (hypoxia inducible factor 1 subunit alpha a)
- hif1ab (hypoxia inducible factor 1 subunit alpha b)
- mapk14a (mitogen-activated protein kinase 14a)
- mapk14b (mitogen-activated protein kinase 14b)
- mki67 (marker of proliferation Ki-67)
- mtor (mechanistic target of rapamycin kinase)
- nos2a (nitric oxide synthase 2a, inducible)
- nos2b (nitric oxide synthase 2b, inducible)
- si:ch73-383l1.1 (si:ch73-383l1.1)
- vcam1a (vascular cell adhesion molecule 1a)
- vcam1b (vascular cell adhesion molecule 1b)
- vegfaa (vascular endothelial growth factor Aa)
- vegfab (vascular endothelial growth factor Ab)

Disease: cystitis
A bladder disease that is characterized by inflammation of the bladder.
Identifier: DOID:1679
Synonyms: Cystitides
Parent terms: is a bladder disease
Child terms with annotated genes: hemorrhagic cystitis (1); interstitial cystitis (33)
